Organism: Arabidopsis thaliana
Source: Gene Ontology annotations
Aspect: cellular component
Evidence codes: IBA biological aspect of ancestor; IDA direct assay; IEA electronic annotation

Genes annotated directly (14):
- BIN2 (Protein kinase superfamily protein): located in, IDA PMID:30429609; IEA
- TON1A (tonneau family protein): located in, IDA PMID:18757558
- AT5G17410 (Spc97 / Spc98 family of spindle pole body (SBP) component): located in, IDA PMID:20935636; IEA
- REN1 (Rho GTPase activation protein (RhoGAP) with PH domain-containing protein): located in, IDA PMID:19108776
- CLASP (CLIP-associated protein): located in, IDA PMID:21847104; IEA
- MPK3 (mitogen-activated protein kinase 3): located in, IDA PMID:25843888; IEA
- DL1C (DYNAMIN-like 1C): located in, IDA PMID:18344418; IDA PMID:18502847; IEA
- YDA (Protein kinase superfamily protein): located in, IDA PMID:25843888; IEA
- DL1 (dynamin-like protein): located in, IDA PMID:18344418; IEA
- MPK6 (MAP kinase 6): located in, IDA PMID:25843888; IEA
- TUBG1 (gamma-tubulin): located in, IDA PMID:22144887; IEA
- ATSK12 (Protein kinase superfamily protein): located in, IDA PMID:30429609; IEA
- SPC98 (spindle pole body component 98): located in, IDA PMID:20935636; IDA PMID:22144887; IEA
- BASL (breaking of asymmetry in the stomatal lineage): located in, IDA PMID:25843888; IDA PMID:27746029; IEA

Genes annotated directly: is active in, IBA (6):
PFN2, PRF3, PRF4, PRF5, ARP2, PRF1

Genes annotated directly: located in, IEA (8):
AIR9, AT4G31805, AT5G10890, GCP2, MAP65-1, MAP65-5, SIEL, ZWI

Further genes annotated to more specific terms (110):
- AR791 (actin binding protein family)
- AT1G07120 (CHUP1-like protein)
- AT1G10180 (LOW protein: exocyst complex component-like protein)
- AT1G10385 (Vps51/Vps67 family (components of vesicular transport) protein)
- AT1G18740 (ROH1, putative (DUF793))
- AT1G19835 (filament-like protein (DUF869))
- AT1G21810 (filament-like protein (DUF869))
- AT1G27850 (RUN/FYVE domain protein)
- AT1G44120 (CELLULOSE SYNTHASE INTERACTIVE 2)
- AT1G48280 (hydroxyproline-rich glycoprotein family protein)
- AT1G50890 (ARM repeat superfamily protein)
- AT1G54460 (TPX2 (targeting protein for Xklp2) protein family)
- AT1G70950 (TPX2 (targeting protein for Xklp2) protein family)
- AT1G77460 (CELLULOSE SYNTHASE INTERACTIVE 3)
- AT2G01330 (nucleotide binding protein)
- AT2G25480 (TPX2 (targeting protein for Xklp2) protein family)
- AT2G35880 (TPX2 (targeting protein for Xklp2) protein family)
- AT2G38160 (uncharacterized protein)
- AT2G40070 (flocculation FLO11-like protein)
- AT3G05270 (filament-like protein (DUF869))
- AT3G08670 (serine/arginine repetitive matrix-like protein)
- AT3G09000 (proline-rich family protein)
- AT3G14170 (hypothetical protein (DUF936))
- AT3G18060 (transducin family protein / WD-40 repeat family protein)
- AT3G23090 (TPX2 (targeting protein for Xklp2) protein family)
- AT3G51540 (mucin-5AC-like protein)
- AT4G11990
- AT4G18570 (Tetratricopeptide repeat (TPR)-like superfamily protein)
- AT4G22860
- AT4G32330 (TPX2 (targeting protein for Xklp2) protein family)
- AT5G01280 (GPI-anchored protein)
- AT5G07170
- AT5G62240
- AT5G65274 (ARP2/3 complex 16 kDa subunit (p16-Arc))
- CDC2
- CESA6 (cellulose synthase 6)
- CKL6 (casein kinase I-like 6)
- CPA (Subunits of heterodimeric actin filament capping protein Capz superfamily)
- CPB (Subunits of heterodimeric actin filament capping protein Capz superfamily)
- CRK
- CSI1 (binding protein)
- EB1a (microtubule end binding protein EB1A)
- EB1B (end binding protein 1B)
- EXO70A1 (exocyst subunit exo70 family protein A1)
- EXO70A2 (exocyst subunit exo70 family protein A2)
- EXO70A3 (exocyst subunit exo70 family protein A3)
- EXO70B1 (exocyst subunit exo70 family protein B1)
- EXO70B2 (exocyst subunit exo70 family protein B2)
- EXO70C1 (exocyst subunit exo70 family protein C1)
- EXO70C2 (exocyst subunit exo70 family protein C2)
- EXO70D1 (exocyst subunit exo70 family protein D1)
- EXO70D2 (exocyst subunit exo70 family protein D2)
- EXO70D3 (exocyst subunit exo70 family protein D3)
- EXO70E1 (exocyst subunit exo70 family protein E1)
- EXO70E2 (exocyst subunit exo70 family protein E2)
- EXO70F1 (exocyst subunit exo70 family protein F1)
- EXO70G1 (exocyst subunit exo70 family protein G1)
- EXO70G2 (exocyst subunit exo70 family protein G2)
- EXO70H1 (exocyst subunit exo70 family protein H1)
- EXO70H2 (exocyst subunit exo70 family protein H2)
- EXO70H3 (exocyst subunit exo70 family protein H3)
- EXO70H4 (exocyst subunit exo70 family protein H4)
- EXO70H5 (exocyst subunit exo70 family protein H5)
- EXO70H6 (exocyst subunit exo70 family protein H6)
- EXO70H7 (exocyst subunit exo70 family protein H7)
- EXO70H8 (exocyst subunit exo70 family protein H8)
- EXO84B (exocyst complex component 84B)
- FRA1 (P-loop containing nucleoside triphosphate hydrolases superfamily protein)
- IQD13 (IQ-domain 13)
- IQD14 (IQ-domain 14)
- iqd21 (IQ-domain 21)
- IQD5 (IQ-domain 5)
- KLCR1 (Tetratricopeptide repeat (TPR)-like superfamily protein)
- KLCR2 (Tetratricopeptide repeat (TPR)-like superfamily protein)
- KLCR3 (Tetratricopeptide repeat (TPR)-like superfamily protein)
- MAP18 (microtubule-associated protein 18)
- MAP65-2 (microtubule-associated protein 65-2)
- MAP70-1 (microtubule-associated proteins 70-1)
- MAP70-2 (microtubule-associated proteins 70-2)
- MAP70-3 (microtubule-associated proteins 70-3)
- MAP70-4 (microtubule-associated proteins 70-4)
- MIZ1 (MIZU-KUSSEI-like protein (Protein of unknown function, DUF617))
- MOR1 (ARM repeat superfamily protein)
- NEK5 (Serine/Threonine kinase catalytic domain protein)
- NEK6 (serine/threonine-protein kinase NEK5)
- Nek7 (NIMA-related kinase 7)
- OFP5 (ovate family protein 5)
- PLE (Microtubule associated protein (MAP65/ASE1) family protein)
- RIC1 (ROP-interactive CRIB motif-containing protein 1)
- SEC10 (exocyst complex component sec10)
- SEC10b
- SEC15A (exocyst complex component sec15A)
- SEC15B (exocyst complex component sec15B)
- SEC3A (exocyst complex component sec3A)
- SEC3B (exocyst complex component sec3B)
- SEC5A (exocyst complex component sec5)
- SEC5B (Exocyst complex component SEC5)
- SEC6 (SEC6)
- SEC8 (subunit of exocyst complex 8)
- SP1L1 (SPIRAL1-like1)
- SP1L2 (SPIRAL1-like2)
- SP1L3 (SPIRAL1-like3)
- SP1L4 (SPIRAL1-like4)
- SP1L5 (SPIRAL1-like5)
- SPR1 (spiral1)
- SYTA (synaptotagmin A)
- TON1B (tonneau 1b (TON1b))
- TOR1 (ARM repeat superfamily protein)
- WDL1 (WVD2-like 1)
- WVD2 (TPX2 (targeting protein for Xklp2) protein family)

GO term: cell cortex
The region of a cell that lies just beneath the plasma membrane and often, but not always, contains a network of actin filaments and associated proteins.
Identifier: GO:0005938
Parent terms: is a cytoplasm; part of cell periphery
Child terms with annotated genes: exocyst (37); cortical cytoskeleton (78); cortical endoplasmic reticulum (2)
